Organism: Homo sapiens
Source: MSigDB 2026.2.Hs, GO molecular function

Members (22):
ATXN1 DAZAP1 DIS3L2 FMR1 HNRNPC HNRNPH1 HNRNPU IFIT5 KHDRBS1 KHDRBS2 MCRS1 MSI1 MSI2 PABPC1 PABPC4 PATL1 PNPT1 PTBP1 RBM11 RBMS3 SSB U2AF2

Gene set: GOMF_POLY_PYRIMIDINE_TRACT_BINDING
poly-pyrimidine tract binding
Exact source: GO:0008187
